# embryonic camera-type eye formation

Organism: Gallus gallus
Source: Gene Ontology annotations
Aspect: biological process
Evidence codes: IEA electronic annotation; IEP expression pattern

The developmental process pertaining to the initial formation of a camera-type eye from unspecified neurectoderm. This process begins with the differentiation of cells that form the optic field and ends when the optic cup has attained its shape.

Genes annotated directly (3):
- STRA6 (stimulated by retinoic acid 6): involved in, IEA
- TWIST1 (twist family bHLH transcription factor 1): involved in, IEA
- WNT2B (Wnt family member 2B): involved in, IEP PMID:12921742

Further genes annotated to more specific terms (4):
- PROX1 (prospero homeobox 1)
- SOX11 (SRY-box 11)
- SHH (sonic hedgehog)
- PHACTR4 (phosphatase and actin regulator 4)

Identifier: GO:0060900
Parent terms: is a anatomical structure formation involved in morphogenesis; part of embryonic camera-type eye morphogenesis
Child terms with annotated genes: optic cup morphogenesis involved in camera-type eye development (3); lens placode formation involved in camera-type eye formation (1)
